Organism: Bos taurus
Source: Gene Ontology annotations
Aspect: molecular function
Evidence codes: IEA electronic annotation

Genes annotated directly: enables, IEA (8):
G3N168, ITGAE, P2RX1, P2RX2, P2RX3, P2RX4, P2RX6, P2RX7

Further genes annotated to more specific terms (13):
GPR171, GPR34, GPR87, LOC101908107, P2RY1, P2RY11, P2RY12, P2RY13, P2RY14, P2RY2, P2RY4, P2RY6, PTAFR

GO term: purinergic nucleotide receptor activity
Combining with a purine nucleotide and transmitting the signal from one side of the membrane to the other to initiate a change in cell activity.
Identifier: GO:0001614
Synonyms: purinoceptor; purinoreceptor
Parent terms: is a nucleotide receptor activity
Child terms with annotated genes: G protein-coupled purinergic nucleotide receptor activity (13)
